# B cell mediated immunity

Organism: Homo sapiens
Source: Gene Ontology annotations
Aspect: biological process
Evidence codes: IEA electronic annotation; IMP mutant phenotype; ISS sequence or structural similarity; TAS traceable author statement

Any process involved with the carrying out of an immune response by a B cell, through, for instance, the production of antibodies or cytokines, or antigen presentation to T cells.

Genes annotated directly (5):
- CD70 (CD70 molecule): involved in, IMP PMID:28011864
- SLA2 (Src like adaptor 2): involved in, TAS PMID:11891219
- TRAF3IP2 (TRAF3 interacting protein 2): involved in, IEA
- MSH2 (mutS homolog 2): involved in, ISS
- CD40 (CD40 molecule): involved in, IEA

Further genes annotated to more specific terms (144):
- FCGR1BP (Fc gamma receptor Ib, pseudogene)
- IGHV1-38-4 (immunoglobulin heavy variable 1-38-4 (non-functional))
- IGHV1-2 (immunoglobulin heavy variable 1-2)
- CCR6 (C-C motif chemokine receptor 6)
- CD74 (CD74 molecule)
- IGHV3-74 (immunoglobulin heavy variable 3-74)
- IGHV3-23 (immunoglobulin heavy variable 3-23)
- IGHV3-30-3 (immunoglobulin heavy variable 3-30-3)
- EXOSC6 (exosome component 6)
- RNF168 (ring finger protein 168)
- IGHV2-5 (immunoglobulin heavy variable 2-5)
- IGHV3-53 (immunoglobulin heavy variable 3-53)
- IGHG4 (immunoglobulin heavy constant gamma 4 (G4m marker))
- BATF (basic leucine zipper ATF-like transcription factor)
- SHLD2 (shieldin complex subunit 2)
- IGHV1-24 (immunoglobulin heavy variable 1-24)
- CD19 (CD19 molecule)
- IGHV3-33 (immunoglobulin heavy variable 3-33)
- IGHV1-58 (immunoglobulin heavy variable 1-58)
- IGHV3-13 (immunoglobulin heavy variable 3-13)
- IGHV3OR16-9 (immunoglobulin heavy variable 3/OR16-9 (non-functional))
- IGHV3OR16-13 (immunoglobulin heavy variable 3/OR16-13 (non-functional))
- C3 (complement C3)
- IGHV3-38-3 (immunoglobulin heavy variable 3-38-3 (non-functional))
- RNF8 (ring finger protein 8)
- IGHV2-70 (immunoglobulin heavy variable 2-70)
- IGLC1 (immunoglobulin lambda constant 1)
- IGLC6 (immunoglobulin lambda constant 6)
- FCER1A (Fc epsilon receptor Ia)
- IGHV1-8 (immunoglobulin heavy variable 1-8)
- IGHV3-64D (immunoglobulin heavy variable 3-64D)
- FCGR2A (Fc gamma receptor IIa)
- IGHV4-34 (immunoglobulin heavy variable 4-34)
- IGHV4-4 (immunoglobulin heavy variable 4-4)
- NBN (nibrin)
- IGLL5 (immunoglobulin lambda like polypeptide 5)
- IGHV3-43D (immunoglobulin heavy variable 3-43D)
- IL2RG (interleukin 2 receptor subunit gamma)
- C1QA (complement C1q A chain)
- IGHV5-51 (immunoglobulin heavy variable 5-51)
- FCER2 (Fc epsilon receptor II)
- C1QC (complement C1q C chain)
- IGHA2 (immunoglobulin heavy constant alpha 2 (A2m marker))
- CD81 (CD81 molecule)
- IGHV7-4-1 (immunoglobulin heavy variable 7-4-1)
- C1QB (complement C1q B chain)
- IGHV3-72 (immunoglobulin heavy variable 3-72)
- NFKBIZ (NFKB inhibitor zeta)
- SHLD3 (shieldin complex subunit 3)
- IGHV3-16 (immunoglobulin heavy variable 3-16 (non-functional))
- IGHV7-81 (immunoglobulin heavy variable 7-81 (non-functional))
- A0A0J9YWU9
- IGHV3-20 (immunoglobulin heavy variable 3-20)
- IGHV2-26 (immunoglobulin heavy variable 2-26)
- IGHV4-28 (immunoglobulin heavy variable 4-28)
- IL9R (interleukin 9 receptor)
- IGLC7 (immunoglobulin lambda constant 7)
- SANBR (SANT and BTB domain regulator of CSR)
- IGLC2 (immunoglobulin lambda constant 2)
- IGHV4-30-4 (immunoglobulin heavy variable 4-30-4)
- IGHV3-48 (immunoglobulin heavy variable 3-48)
- CSF2RB (colony stimulating factor 2 receptor subunit beta)
- IGHE (immunoglobulin heavy constant epsilon)
- LIG4 (DNA ligase 4)
- HSPD1 (heat shock protein family D (Hsp60) member 1)
- IGHV5-10-1 (immunoglobulin heavy variable 5-10-1)
- IL21R (interleukin 21 receptor)
- IGHV3-7 (immunoglobulin heavy variable 3-7)
- HLA-G (major histocompatibility complex, class I, G)
- IGHV4OR15-8 (immunoglobulin heavy variable 4/OR15-8 (non-functional))
- IGHG2 (immunoglobulin heavy constant gamma 2 (G2m marker))
- IGHV4-30-2 (immunoglobulin heavy variable 4-30-2)
- IGHV2OR16-5 (immunoglobulin heavy variable 2/OR16-5 (non-functional))
- IGHV4-31 (immunoglobulin heavy variable 4-31)
- IGHV3-64 (immunoglobulin heavy variable 3-64)
- C2 (complement C2)
- IGHV6-1 (immunoglobulin heavy variable 6-1)
- CD40LG (CD40 ligand)
- CARD9 (caspase recruitment domain family member 9)
- A0A0J9YW62
- IGLC3 (immunoglobulin lambda constant 3 (Kern-Oz+ marker))
- C1S (complement C1s)
- LOC102724971 (putative V-set and immunoglobulin domain-containing-like protein IGHV4OR15-8)
- IGHV8-51-1 (immunoglobulin heavy variable IGHV8-51-1 (non-functional))
- IGHV4-59 (immunoglobulin heavy variable 4-59)
- FCRLB (Fc receptor like B)
- IGHV3OR16-10 (immunoglobulin heavy variable 3/OR16-10 (non-functional))
- IGHG1 (immunoglobulin heavy constant gamma 1 (G1m marker))
- IGHV1-69D (immunoglobulin heavy variable 1-69D)
- IGHV3-43 (immunoglobulin heavy variable 3-43)
- ZP3 (zona pellucida glycoprotein 3)
- IGHV1-46 (immunoglobulin heavy variable 1-46)
- IGHV1-69 (immunoglobulin heavy variable 1-69)
- IGHV3-9 (immunoglobulin heavy variable 3-9)
- C4A (complement C4A (Chido/Rodgers blood group))
- IGHV1OR15-9 (immunoglobulin heavy variable 1/OR15-9 (non-functional))
- FCGR3A (Fc gamma receptor IIIa)
- IL2RB (interleukin 2 receptor subunit beta)
- IGHV3OR16-12 (immunoglobulin heavy variable 3/OR16-12 (non-functional))
- IGHV3-35 (immunoglobulin heavy variable 3-35 (non-functional))
- IL21 (interleukin 21)
- IGHA1 (immunoglobulin heavy constant alpha 1)
- PCYT1A (phosphate cytidylyltransferase 1A, choline)
- SHLD1 (shieldin complex subunit 1)
- IGKC (immunoglobulin kappa constant)
- IGHV1-69-2 (immunoglobulin heavy variable 1-69-2)
- IGHV1OR15-1 (immunoglobulin heavy variable 1/OR15-1 (non-functional))
- FCGR2C (Fc gamma receptor IIc (gene/pseudogene))
- TLR8 (toll like receptor 8)
- IGHV3-30 (immunoglobulin heavy variable 3-30)
- IGHV4-38-2 (immunoglobulin heavy variable 4-38-2)
- FCGR1A (Fc gamma receptor Ia)
- IGHV3-49 (immunoglobulin heavy variable 3-49)
- IGHG3 (immunoglobulin heavy constant gamma 3 (G3m marker))
- IGHV3OR15-7 (immunoglobulin heavy variable 3/OR15-7 (pseudogene))
- IGHV1OR21-1 (immunoglobulin heavy variable 1/OR21-1 (non-functional))
- FCER1G (Fc epsilon receptor Ig)
- IGHV3-11 (immunoglobulin heavy variable 3-11)
- IGHV3-15 (immunoglobulin heavy variable 3-15)
- C5 (complement C5)
- IGHV3-66 (immunoglobulin heavy variable 3-66)
- C1R (complement C1r)
- CD27 (CD27 molecule)
- FCGR3B (Fc gamma receptor IIIb)
- FCMR (Fc mu receptor)
- IGHV4-39 (immunoglobulin heavy variable 4-39)
- IGHV2-70D (immunoglobulin heavy variable 2-70D)
- IGHV1-3 (immunoglobulin heavy variable 1-3)
- IGHV1-18 (immunoglobulin heavy variable 1-18)
- EXOSC3 (exosome component 3)
- IGHV3-21 (immunoglobulin heavy variable 3-21)
- IGHV3-38 (immunoglobulin heavy variable 3-38 (non-functional))
- IGHV3OR16-8 (immunoglobulin heavy variable 3/OR16-8 (non-functional))
- IGHV3OR16-17 (immunoglobulin heavy variable 3/OR16-17 (non-functional))
- IGHV1-45 (immunoglobulin heavy variable 1-45)
- FCGR2B (Fc gamma receptor IIb)
- IGHV4-61 (immunoglobulin heavy variable 4-61)
- A0A0J9YY99
- MSH6 (mutS homolog 6)
- IGHV3-30-5 (immunoglobulin heavy variable 3-30-5)
- IGLL1 (immunoglobulin lambda like polypeptide 1)
- MAD2L2 (mitotic arrest deficient 2 like 2)
- IGHV3-73 (immunoglobulin heavy variable 3-73)
- IGHD (immunoglobulin heavy constant delta)

Identifier: GO:0019724
Synonyms: B lymphocyte mediated immune effector process; B lymphocyte mediated immunity; B-cell mediated immune effector process; B-cell mediated immunity; B-lymphocyte mediated immune effector process; B-lymphocyte mediated immunity
Parent terms: is a lymphocyte mediated immunity; is a adaptive immune response based on somatic recombination of immune receptors built from immunoglobulin superfamily domains
Child terms with annotated genes: B cell antigen processing and presentation (2); peripheral B cell tolerance induction (1); immunoglobulin mediated immune response (144)
